Organism: Rattus norvegicus
Source: miEAA, GO Annotations indirect mature

microRNAs (6):
rno-miR-10b-5p, rno-miR-124-3p, rno-miR-376b-5p, rno-let-7d-5p, rno-miR-134-5p, rno-miR-206-3p

microRNA set: conditioned place preference (GO:1990708)
